Phenotype: abnormal oral mucosa morphology
Species: Mus musculus
Database: Mouse Genome Informatics, Mammalian Phenotype annotations of single-gene genotypes
Description: any structural anomaly of the mucous membrane that lines the inside of the mouth and consists of stratified squamous epithelium termed oral epithelium and an underlying connective tissue termed lamina propria
Identifier: MP:0003745
Synonyms: abnormal mouth mucosa morphology; abnormal mucosal lining of the mouth; abnormalities of the oral mucous membrane
Parent terms: is a abnormal mouth morphology; is a abnormal digestive system morphology
Child terms with annotated genes: xerostomia (2); mouth mucosal ulcer (1); oral leukoplakia (2); abnormal gum morphology (3); abnormal oral epithelium morphology (9); oral mucosa blisters (2)

Genes whose perturbation gives this phenotype (1):
- Krt4 (keratin 4): Krt4<Bcc1>/Krt4<Bcc1> PMID:16858417

Further genes annotated to more specific terms (14):
Aldh1a3, Arhgap29, Cdkn1a, Dsg3, Dsp, Dspp, Fgf10, Ibsp, Krt13, Sfn, Tbx1, Tbx22, Traf3ip2, Trp53
